Organism: Homo sapiens
Source: Enrichr library GO Biological Process 2026
Set type: genes annotated to a Gene Ontology biological process
Resource: http://www.geneontology.org/

Genes (48):
- ALDOA (aldolase, fructose-bisphosphate A)
- ALDOB (aldolase, fructose-bisphosphate B)
- ALDOC (aldolase, fructose-bisphosphate C)
- DLAT (dihydrolipoamide S-acetyltransferase)
- DLD (dihydrolipoamide dehydrogenase)
- ENO1 (enolase 1)
- ENO2 (enolase 2)
- ENO3 (enolase 3)
- ENO4 (enolase 4)
- GAPDH (glyceraldehyde-3-phosphate dehydrogenase)
- GAPDHS (glyceraldehyde-3-phosphate dehydrogenase, spermatogenic)
- GCK (glucokinase)
- GPI (glucose-6-phosphate isomerase)
- HK1 (hexokinase 1)
- HK2 (hexokinase 2)
- HK3 (hexokinase 3)
- HKDC1 (hexokinase domain containing 1)
- HOGA1 (4-hydroxy-2-oxoglutarate aldolase 1)
- LDHA (lactate dehydrogenase A)
- LDHAL6A (lactate dehydrogenase A like 6A)
- LDHAL6B (lactate dehydrogenase A like 6B)
- LDHB (lactate dehydrogenase B)
- LDHC (lactate dehydrogenase C)
- ME3 (malic enzyme 3)
- PCK1 (phosphoenolpyruvate carboxykinase 1)
- PCK2 (phosphoenolpyruvate carboxykinase 2, mitochondrial)
- PDHA1 (pyruvate dehydrogenase E1 subunit alpha 1)
- PDHA2 (pyruvate dehydrogenase E1 subunit alpha 2)
- PDHB (pyruvate dehydrogenase E1 subunit beta)
- PDHX (pyruvate dehydrogenase complex component X)
- PFKFB1 (6-phosphofructo-2-kinase/fructose-2,6-biphosphatase 1)
- PFKFB2 (6-phosphofructo-2-kinase/fructose-2,6-biphosphatase 2)
- PFKFB3 (6-phosphofructo-2-kinase/fructose-2,6-biphosphatase 3)
- PFKFB4 (6-phosphofructo-2-kinase/fructose-2,6-biphosphatase 4)
- PFKL (phosphofructokinase, liver type)
- PFKM (phosphofructokinase, muscle)
- PGAM2 (phosphoglycerate mutase 2)
- PGAM4 (phosphoglycerate mutase family member 4)
- PGK1 (phosphoglycerate kinase 1)
- PGK2 (phosphoglycerate kinase 2)
- PGM1 (phosphoglucomutase 1)
- PKLR (pyruvate kinase L/R)
- PKM (pyruvate kinase M1/2)
- SDS (serine dehydratase)
- SRR (serine racemase)
- TPI1 (triosephosphate isomerase 1)
- UCP2 (uncoupling protein 2)
- VDAC1 (voltage dependent anion channel 1)

Set: Pyruvate Metabolic Process (GO:0006090)
